Organism: Bos taurus
Source: Gene Ontology annotations
Aspect: biological process
Evidence codes: IBA biological aspect of ancestor; IEA electronic annotation; ISS sequence or structural similarity

Genes annotated directly (4):
- AXIN2 (axin 2): involved in, IEA; IBA
- LIMD1 (LIM domain containing 1): involved in, ISS; IEA
- DRAXIN (dorsal inhibitory axon guidance protein): involved in, ISS; IBA; IEA
- TMEM88 (transmembrane protein 88): involved in, IEA; IBA

Genes annotated directly: involved in, IEA (55):
- A0AAA9SKG6
- A0AAF6ZDH4
- AMER1 (APC membrane recruitment protein 1)
- AMFR (autocrine motility factor receptor)
- APC2
- APOE (apolipoprotein E)
- AXIN1 (axin 1)
- CDON (cell adhesion associated, oncogene regulated)
- CTNNBIP1 (catenin beta interacting protein 1)
- DAB2IP (DAB2 interacting protein)
- DACT3 (dishevelled binding antagonist of beta catenin 3)
- DKK1
- DKK3
- FERMT1 (FERM domain containing kindlin 1)
- FRZB (frizzled related protein)
- FZD6 (frizzled class receptor 6)
- GLI3 (GLI family zinc finger 3)
- GREM1 (gremlin 1, DAN family BMP antagonist)
- GSK3B (glycogen synthase kinase 3 beta)
- HDAC1 (histone deacetylase 1)
- INVS (inversin)
- JADE1 (jade family PHD finger 1)
- LATS1 (large tumor suppressor kinase 1)
- LATS2 (large tumor suppressor kinase 2)
- LRP4 (LDL receptor related protein 4)
- MAD2L2 (mitotic arrest deficient 2 like 2)
- MESP1 (mesoderm posterior bHLH transcription factor 1)
- NHERF1 (NHERF family PDZ scaffold protein 1)
- NKD1
- NKD2
- NPHP3 (nephrocystin 3)
- NPHP4 (nephrocystin 4)
- PFDN5 (prefoldin subunit 5)
- PPP2CA (protein phosphatase 2 catalytic subunit alpha)
- PRICKLE1 (prickle planar cell polarity protein 1)
- PTPRO (protein tyrosine phosphatase receptor type O)
- PTPRU (protein tyrosine phosphatase receptor type U)
- RUVBL2 (RuvB like AAA ATPase 2)
- SDHAF2 (succinate dehydrogenase complex assembly factor 2)
- SFRP4 (secreted frizzled related protein 4)
- SFRP5 (secreted frizzled related protein 5)
- SHISA6 (shisa family member 6)
- SNAI2 (snail family transcriptional repressor 2)
- SOST (sclerostin)
- SOX10 (SRY-box transcription factor 10)
- STK11 (serine/threonine kinase 11)
- STK3 (serine/threonine kinase 3)
- TLE2 (TLE family member 2, transcriptional corepressor)
- TLE3 (TLE family member 3, transcriptional corepressor)
- TLE5 (TLE family member 5, transcriptional modulator)
- TMEM170B (transmembrane protein 170B)
- TMEM64 (transmembrane protein 64)
- UBAC2 (UBA domain containing 2)
- WNT5A (Wnt family member 5A)
- ZNRF3 (zinc and ring finger 3)

Genes annotated directly: involved in, IBA (14):
- LOC613515 (casein kinase I)
- CSNK1B (casein kinase I beta)
- LOC100138998 (casein kinase I)
- TPBGL (trophoblast glycoprotein like)
- F1MH28
- TPBG (trophoblast glycoprotein)
- GSK3A (glycogen synthase kinase 3 alpha)
- DKK4
- CHD8 (chromodomain helicase DNA binding protein 8)
- A0A3Q1MI36
- CSNK1A1 (casein kinase 1 alpha 1)
- APC
- LZTS2 (leucine zipper tumor suppressor 2)
- TMEM278 (transmembrane protein 278)

Genes annotated directly: involved in, IBA; IEA (5):
- DACT1 (dishevelled binding antagonist of beta catenin 1)
- OTUD5 (OTU deubiquitinase 5)
- SOX17 (SRY-box transcription factor 17)
- STK4 (serine/threonine kinase 4)
- TMEM131L (transmembrane 131 like)

Genes annotated directly: involved in, ISS (4):
- CYLD (CYLD lysine 63 deubiquitinase)
- KCTD1 (potassium channel tetramerization domain containing 1)
- MEST (mesoderm specific transcript)
- CAV1 (caveolin 1)

GO term: negative regulation of canonical Wnt signaling pathway
Any process that decreases the rate, frequency, or extent of the Wnt signaling pathway through beta-catenin, the series of molecular signals initiated by binding of a Wnt protein to a frizzled family receptor on the surface of the target cell, followed by propagation of the signal via beta-catenin, and ending with a change in transcription of target genes.
Identifier: GO:0090090
Synonyms: negative regulation of canonical Wnt receptor signaling pathway; negative regulation of canonical Wnt receptor signalling pathway; negative regulation of canonical Wnt-activated signaling pathway; negative regulation of Wnt receptor signaling pathway through beta-catenin
Parent terms: is a negative regulation of Wnt signaling pathway; is a regulation of canonical Wnt signaling pathway
Regulates: negatively regulates canonical Wnt signaling pathway
